# hereditary retinoblastoma

Organism: Homo sapiens
Source: GenCC gene-disease validity submissions

Genes (1):
- RB1 (RB transcriptional corepressor 1): definitive (autosomal dominant, Ambry Genetics); strong (autosomal dominant, Labcorp Genetics (formerly Invitae)) PMID:8651278 PMID:9333268; supportive (autosomal dominant, Orphanet) PMID:16934146 PMID:20301625; definitive (autosomal dominant, G2P) PMID:1352883 PMID:1881452

Identifier: MONDO:0018160
